Organism: Homo sapiens
Source: Alliance of Genome Resources disease annotations
Evidence codes: IAGP association of genotype and phenotype

Associated genes (1):
- ZBTB42 (zinc finger and BTB domain containing 42): implicated, IAGP

Disease: lethal congenital contracture syndrome 6
A lethal congenital contracture syndrome characterized by multiple flexion and extension contractures resulting from lack of fetal movements, severe polyhydramnios, and absent stomach that has material basis in homozygous mutation in the ZBTB42 gene on chromosome 14q32.
Identifier: DOID:0061262
Synonyms: LCCS6; ZBTB42-related condition
Parent terms: is a lethal congenital contracture syndrome
